GO term: cellular response to hydrogen peroxide
Species: Arabidopsis thaliana
Database: Gene Ontology annotations
Description: Any process that results in a change in state or activity of a cell (in terms of movement, secretion, enzyme production, gene expression, etc.) as a result of a hydrogen peroxide (H2O2) stimulus.
Identifier: GO:0070301
Parent terms: is a cellular response to reactive oxygen species; is a response to hydrogen peroxide
Child terms with annotated genes: cellular detoxification of hydrogen peroxide (1)
Aspect: biological process
Evidence codes: IDA direct assay; IEP expression pattern; IGI genetic interaction; IMP mutant phenotype

Genes annotated directly (6):
- UGT74E2 (Uridine diphosphate glycosyltransferase 74E2): acts upstream of or within, IEP PMID:20798329
- WRKY8 (WRKY DNA-binding protein 8): acts upstream of or within, IEP PMID:20367464
- NAC017 (NAC domain containing protein 17): involved in, IMP PMID:24045017
- NDPK1 (nucleoside diphosphate kinase): involved in, IDA PMID:14581623
- DHAR1 (dehydroascorbate reductase): acts upstream of or within, IGI with DHAR2 PMID:28381499
- HK5 (histidine kinase 5): involved in, IMP PMID:18560512

Further genes annotated to more specific terms (1):
- AT4G13540 (golgin family A protein)
